ZGPAT (zinc finger CCCH-type and G-patch domain containing)
Homo sapiens, ChEA3 tissue library, upper GI

Content: genes co-expressed with the factor in samples of this tissue

Co-expressed genes (300):
IL6STP1, VSIG8, UST, INSIG1, ADRB2, TATDN2P2, SETP5, SOWAHB, DPP9, TFCP2L1, H2AC7, SRP68, MAGED4, MICOS10-NBL1, KRT27, CAP1P2, PCNPP5, TPSAB1, SLC46A2, CICP3, CHCHD4P3, RP4-539M6.18, RP5-1055C14.6, GSTP1P1, AC125238.2,
AKR1B10P1, RP11-20I23.3, BNIP3P4, RP11-392A14.9, VDAC2P3, MTND6P2, SPRR2G, RP11-599B13.9, NPM1P34, RP11-296P7.4, CYP2A6, SNX18P12, CLNS1AP1, AC006539.3, BX255923.2, AC069282.6, SLC2A3P1, SPPL2B, ZC2HC1B, ABHD17C, CBX3P9, SYPL2, RP11-397P13.6, SIT1, GAPDHP49,
HNRNPA3P7, CASTOR2, ATP5F1AP2, TPI1P3, RP4-576H24.4, CTC-518B2.8, PCARE, SPRR4, AC112497.1, EIF4A2, RPL3, F5, CMTM4, RP11-557J10.3, PBX2P1, NPM1P14, PHYH, TMEM217, ALOXE3, RP11-45M22.4, RGS9BP, RP11-493G17.4, RP11-341D18.5, AC027612.4, IGHV3OR16-13,
LONRF2P2, CTB-187L3.1, GTF2IP3, RP11-259G18.1, NUDT19P5, ZNF209P, RP11-198M15.1, C10orf105, CEACAM3, H2AC11, FTH1P21, FRG1FP, ABC13-47488600E17.1, RP5-875O13.7, AC005795.1, CTC-429P9.4, SYCE1, TMPRSS6, HNRNPMP1, RP1-47A17.1, RP13-383K5.4, NDUFS7, AC004951.5, FAM204BP, DPH3P1,
H4C5, SNX18P24, RACK1, H4C16, HES7, CH17-60O17.7, H2AC4, TMEM86B, PFAS, AC009014.3, RP11-12A20.4, IFNLR1, RP11-390P2.2, SLC25A1P5, HINT3, S100A7A, NEK8, TPSB2, DUOXA2, EWSR1, RNF224, CTD-2370N5.3, PHB2, RNF17, SLC16A11,
SNHG32, UBAP2, CIBAR1P1, BEND3, TMEM45B, SPRR2F, ZMYM2, STK16, RP11-10G12.2, AC009299.5, TAS1R3, ZNF133, ACAP3, CIMAP2, SCAND3, RBMS1P1, TMC5, SCUBE2, RP3-468K18.7, ING5, MTND5P12, GOLGA6L1, PSD4, C2orf42, C19orf48P,
GNL3, INSL3, ADAM8, TRIM25, ACTL10, CSKMT, H2BC7, DKC1, TAF1D, IGHD, GFI1, CTD-3148I10.9, MAP3K9, JAM3, WBP1, FEM1B, RP11-51L5.7, FSD2, CTC1, DNASE1L2, ZC3H4, TAGLN2P1, UQCRFS1P1, ADCY9, ALPK3,
LLNLF-173C4.1, SIAE, GDF9, IL36RN, CCAR1, HSPE1P2, CCDC85C, SSTR1, RP11-345J4.3, ALOX12B, IGKV1-9, SLC9A5, DENND11, MGAT5, DNAJB12, GATA2, SNX18P7, HERC3, ITGB1BP2, HSPA8P8, UBAP2L, TPM3P6, DDX39B, IL36G, RP11-497H16.8,
PROK2, ASB1, RANBP1, STAG3L1, TNFRSF17, ZPR1, BLTP3A, PEBP4, SPMAP2, AL135787.1, KLHL36, ANKRD20A9P, SLC34A3, PROCA1, RPL21, MTCO1P24, PRMT3, CTD-3105H18.16, FAR2P4, FASTKD4, RPL17, JADE2, AHCYL2, CXCL13, MAST1,
SGK1, ELK4, TBC1D16, CDC5L, C1orf74, C6orf132, DNAJC5, TRO, ENTPD7, RGPD8, GNAT2, MOB3A, SACK1F, PRSS22, VMP1, SMPD1, H2BC6, PCDHGA11, AC004980.7, ATP8B5P, CHRDL2, TGFBRAP1, NACC1, COX7C, MAPK13,
H2AC12, TEPSIN, NOP56, MEPCE, ZMYND19, RP11-701H24.9, TBC1D13, MCTP1, TMEM107, ZNF75A, KLHL11, IGHV3-23, SPATA31H1, IMPDH1P10, KREMEN1, PES1, PDZK1IP1, RABGGTB, RPL6P27, TNFRSF10D, MTRNR2L3, GABRE, KLF13, AAK1, ITPKA,
CYP4F11, SLC22A23, SUMO2P17, H2AC21, LCN10, SLA, VDR, RP11-152F13.13, NOP53, TMEM181, NOP58, CTD-2207O23.3, UNC119B, H3C8, RPL23A, C10orf55, RDH12, PLEKHG6, RPL4, SPN, EPHX3, PM20D1, EIF4A1, DUSP7, EHD2
